GO term: regulation of keratinocyte differentiation
Species: Macaca mulatta
Database: Gene Ontology annotations
Description: Any process that modulates the frequency, rate or extent of keratinocyte differentiation.
Identifier: GO:0045616
Parent terms: is a regulation of epidermal cell differentiation
Regulates: regulates keratinocyte differentiation
Child terms with annotated genes: negative regulation of keratinocyte differentiation (4); positive regulation of keratinocyte differentiation (17)
Aspect: biological process
Evidence codes: IEA electronic annotation

Genes annotated directly: involved in, IEA (12):
KRT84, OVOL3, KRT36, ABCA12, ROCK1, SGPP1, ZFP36L1, ZFP36, ERBIN, OVOL2, ROCK2, ERRFI1

Further genes annotated to more specific terms (21):
- FOXC1 (forkhead box C1)
- CYP27B1 (cytochrome P450 family 27 subfamily B member 1)
- SHOC2 (SHOC2 leucine rich repeat scaffold protein)
- ZBED2 (zinc finger BED-type containing 2)
- DSP (desmoplakin)
- MACROH2A2 (macroH2A.2 histone)
- NCOA3 (nuclear receptor coactivator 3)
- DSG1 (desmoglein 1)
- MED1 (mediator complex subunit 1)
- LOC716890 (regenerating islet-derived protein 3-alpha)
- SFN (stratifin)
- PKP1 (plakophilin 1)
- PRKCH (protein kinase C eta)
- MACROH2A1 (macroH2A.1 histone)
- ETV4 (ETS variant transcription factor 4)
- SRSF6 (serine and arginine rich splicing factor 6)
- EXTL3 (exostosin like glycosyltransferase 3)
- VDR (vitamin D receptor)
- COPS3 (COP9 signalosome subunit 3)
- NUMA1 (nuclear mitotic apparatus protein 1)
- TRIM16 (tripartite motif containing 16)
